Organism: Homo sapiens
Source: ChEA3 tissue library, skin
Content: genes co-expressed with the factor in samples of this tissue

Co-expressed genes (300):
ZNF8, NIBAN3, RP11-252A24.2, SCAND2P, ZNF814, ZNF445, HELB, SLC35E3, MDM4, CTD-2554C21.2, KCNB1, C12orf76, ZNF506, ZNF562, STAG3L3, ACOT11, CHST12, PEX26, LRCH3, GALR1, MCF2L2, CCDC125, PCDHA4, SMAD2, MBD5,
PARP15, RP11-124L9.2, L2HGDH, CDKL5, AP4S1, AGO3, ACBD7, MPV17L, OLA1P3, ZNF788P, ZNF891, POLR2J3, AC008072.1, CTCFL, OPHN1, SSTR2, EML6, HERC2P8, GOSR1, RP11-307A17.2, HERC2P5, SLC2A5, WTIP, KLRD1, HERC2P9,
OPRD1, A1BG, HINFP, C4BPB, ZNF844, TOGARAM2, NAIP, C15orf40, CCDC30, C5AR2, STAG3L5P, ZBTB8B, RP11-286N22.8, RDH16, MAPKAPK5, ZNF26, CYP3A5, TMEM192, ZNF382, ZNF417, TRIM52, NKTR, FAM227A, ZNF793, RP11-153M7.3,
RPS6KA5, MTO1, GADL1, RILPL2, EYS, USP8, ZNF621, ALG11, HEMK1, CNKSR3, ZNF519, KIAA1328, HLA-L, DPY19L2P2, SLC27A5, ZNF670-ZNF695, NRDE2, CA5A, RP11-9J18.1, EP400P1, SERPINA10, F2RL3, UNC80, STAG3L2, FAM241A,
AP000347.2, ZNF383, METTL21A, KLHL6, SLC60A2, CACNG8, SPN, SPDYE16, XKR9, CDH8, ZNF101, SFXN2, ZNF674, SAG, CFLAR, CAPS, ASB3, ENOSF1, RP11-169L17.3, WHAMMP2, FTO, ERVW-1, ORC4, RNF115, HCAR1,
ZNF207, FGF13, RNF125, ORAI2, ZNF766, SCART1, SLC14A2, TIGD1, PPIP5K2, ZNF713, MED28, VMP1, FAM47E, RBM28, CHST6, CCDC90B, FRRS1L, KIR3DX1, NOPCHAP1, AL023806.1, APOL4, MSH5, PCDHA9, KYNU, COA1,
GPATCH2L, MORC4, ZNF774, ST8SIA5, GATAD1, ART3, GTF2IRD2, METTL2B, CLN5, ELMO1, ORC6, WHAMMP3, ADAMTSL3, KIF6, TSLIG3C, SPIB, STK33, RP11-848G14.5, CCDC57, ZNF471, TCAF2, DMAC2L, GOLGA2P5, CTD-2311M21.2, RPL32P3,
CYB5R4, PKD1L2, POU5F2, RILPL1, ZBTB37, TUT4, NPIPB4, RGPD5, TTC34, IYD, OPA3, SLC24A2, PGM5P2, PDE6A, CRYBB2P1, WDPCP, KLB, EFCAB12, TCTN1, FCAR, FBXL20, ARHGAP28, VPS13B, ZNF556, MPLKIP,
SHISA9, GYG2P1, CFAP92, ARHGEF9, C4orf36, KIAA2012, ACSF3, MTRFR, TRIM73, TMEM120B, UBAP1L, ZNF549, ANKLE1, UGGT2, SLC1A6, RPAP2, RASEF, SFT2D2, LUC7L, ZNF765, WASH5P, CLK3, EPC1, FAM228B, EFHC1,
SLC11A1, INPP5B, ZNF264, TEX9, DNHD1, ZNF675, SMG1P7, AFG2A, L3MBTL1, LRRC37A2, LINC02210, ZNF169, RP11-646I6.3, TSSC2, POLR2J2, ZNF789, ZNF557, CHD2, ZNF776, DMTF1, DACT3, CYSLTR1, PCDHA10, C12orf60, PATE4,
TTC7B, RAD51D, ZNF347, ZNF154, CBFA2T2, LY9, ETF1P2, MAPT, HNRNPA1P54, SCIMP, ZNF780B, BMS1P1, HAMP, GSG1, NCMAP, ARL17A, C2orf92, IL12RB1, CCDC144BP, STARD9, ZNF714, HLA-DQA1, ZNF442, RP11-44D5.1, ACSM2A,
POLR1HASP, PHC3, IRGQ, RPS6KL1, ST3GAL2, SREK1, CPLANE1, C2orf81, PTGR2, SMYD4, ZNF431, SLC25A16, RASGRP3, SHROOM4, SUCLG2P4, SPATA6L, AP3B2, SYNRG, GLIPR1L2, FBXL2, NPFFR1, SCN3B, ACTR3B, KANSL1, CATSPERB

Transcription factor: ZNF587 (zinc finger protein 587)
